# joint hypermobility

Organism: Homo sapiens
Source: Harmonizome dataset HPO Gene-Disease Associations
Set type: phenotype
Association: gene-phenotype associations by mapping disease genes to disease phenotypes
Measurement: association by data aggregation

The ability of a joint to move beyond its normal range of motion. (Human Phenotype Ontology, HP_0001382)

Genes (185):
A2ML1, ABCC6, ABCC9, ACAN, ADAMTS2, ADNP, AGA, ALDH18A1, ANTXR1, AP1S2, ARID1A, ARID1B, ATP6V0A2, ATP7A, ATP7B, ATR, ATRIP, B3GALT6, B3GAT3, B3GLCT, B4GALT7, BAZ1B, BCR, BMP1, BPNT2,
BRAF, C12orf57, CANT1, CBL, CCDC8, CDC6, CDT1, CEP152, CFL2, CHD7, CHST14, CLIP2, COL11A1, COL18A1, COL1A1, COL1A2, COL2A1, COL3A1, COL5A1, COL5A2, COL6A1, COL6A2, COL6A3, COL9A1, COL9A2,
COL9A3, COLEC11, COMP, CPAP, CREBBP, CRKL, CTNND2, CUL4B, CUL7, DCHS1, EFEMP2, EFNB1, ELN, EXT1, EZH2, FAT4, FBLN5, FBN1, FERMT1, FGD1, FGFR3, FKBP10, FLNA, FLNB, FMR1,
GALNS, GATA1, GDF5, GLB1, GORAB, GTF2I, GTF2IRD1, HDAC4, HNF1B, HOXD13, HRAS, IFT122, IFT43, IL1RAPL1, KANSL1, KAT6B, KCNJ2, KDM6A, KIF22, KMT2D, KRAS, LIG4, LIMK1, LMNA, LMX1B,
LRP5, LTBP4, MAPK1, MED12, MPST, NFIX, NLRP1, NOTCH2, NPR2, NRAS, NSD1, NSDHL, NSUN2, OBSL1, OCRL, ORC1, ORC4, ORC6, OTX2, P3H1, PAX2, PCNT, PHF6, PIK3CA, PIK3R1,
PLOD1, PORCN, PRDM5, PTCH1, PTDSS1, PTEN, PTHLH, PTPN11, PYCR1, RAB3GAP1, RAF1, RBBP8, RECQL4, RET, RFC2, RIN2, RIT1, RMRP, RPS6KA3, RYR1, SATB2, SEC23A, SEMA3E, SEMA5A, SERPINF1,
SERPINH1, SKI, SLC26A2, SLC2A10, SLC39A13, SLC6A8, SLC9A6, SMAD3, SMARCA4, SMARCB1, SMARCE1, SMS, SOS1, SOX11, SPART, SRCAP, STAT3, TBL2, TCTN3, TGFB2, TGFBR1, TGFBR2, TMCO1, TMEM165, TNXB,
TRMT10A, TRPS1, UBR1, UPF3B, VPS13B, WDR19, WDR35, XYLT1, ZDHHC9, ZNF469

Link: http://compbio.charite.de/hpoweb/showterm?id=HP:0001382
